decreased RNA catabolic process during nitrogen starvation
Schizosaccharomyces pombe, PomBase single-locus phenotype annotations

A cellular process phenotype which the occurrence of an RNA catabolic process is decreased when the cell is subject to nitrogen starvation.

Identifier: FYPO:0005295
Synonyms: decreased RNA breakdown during nitrogen starvation; decreased RNA catabolic process during nitrogen deprivation; decreased RNA catabolism during nitrogen depletion; decreased RNA degradation during nitrogen starvation; reduced RNA catabolic process during nitrogen starvation
Parent terms: is a decreased RNA catabolic process

Genes whose perturbation gives this phenotype (3):
- ste11 (DNA-binding transcription factor Ste11): ste11-D5'-UTR (partial_nucleotide_deletion, Not assayed or wild type, transcript expression level) PMID:20605454
- isp6 (vacuolar serine protease Isp6): isp6delta (deletion, Other) PMID:11872168
- pnu1 (endodeoxyribonuclease Pnu1): pnu1delta (deletion, Other) PMID:11872168
